Organism: Homo sapiens
Source: ChEA3 tissue library, liver
Content: genes co-expressed with the factor in samples of this tissue

Co-expressed genes (300):
MAP7D1, SCAF1, RBM15B, MAP3K10, HMGXB3, TRIM28, PLEKHM2, GMEB2, TAF6, RNF40, HCFC1, AXIN1, SBF1, IP6K1, U2AF2, RAB35, SMCR8, MAP2K2, PPP6R1, GATAD2A, TSC22D4, UNKL, SENP3, APC2, CIZ1,
DNAJC5, KLHL21, CACTIN, TBC1D10B, RAVER1, LARP1, NACC1, INCENP, KIAA0930, ZNF628, ZNF777, SLC41A1, UBN1, DLG5, FLII, SH3GL1, VPS18, CAMSAP1, SPINDOC, DHX37, ZNF865, DHX30, PRRC2A, GCN1, STRN4,
AP5Z1, KHSRP, MED26, DCAF15, INTS1, ZNF746, DVL2, TSSK5P, PIP5K1C, YKT6, SETD1A, SLC7A1, MED25, USP22, PTBP1, NDOR1, ABL1, TFE3, POLD1, HNRNPUL1, FBXL19, ABCF1, GTF2F1, AP2A1, EIF3B,
ZNF282, NELFB, RP11-958N24.1, ZNF646, MAP1S, CBX6, SAMD4B, NPLOC4, ABCF2, EFTUD2, QSOX2, NOC2L, ANKRD52, KLC2, PSMD2, E2F3, SART3, ZNF142, ATXN2L, UBE2O, PLCB3, ALYREF, LIMK1, SLC6A9, POLR1A,
VARS1, PKN1, XPO6, GNB1, RECQL4, TMEM201, SMARCA4, AC090094.1, GNA12, RPTOR, ZYX, PNPLA6, FXR2, PLXNA1, DDB1, DMWD, MED22, ZNF598, IRAK1, CARM1, CSNK1G2, STIP1, RABL6, HDAC5, SF3A1,
TXNRD1, SNX8, ZMYND19, ARHGDIA, CTDP1, DHX38, FOXK2, EIF3A, MYBL2, YBX1, PKD1P1, BAG6, ZNF319, LMNA, CEP85, NCOR2, CDH24, AMBRA1, GLIS2, CASTOR2, ZC3H18, PDXK, SNRNP200, SF3A2, DCTN1,
ICAM5, FBRS, SLC3A2, RNF44, CSNK1D, EEF2, G6PD, CAD, HNRNPA0, CABIN1, MLLT1, EIF4G1, ILF3, ABCC1, LLGL1, TAOK2, PRMT2IP, CHAF1A, PPAN-P2RY11, PSMD3, SART1, BRPF1, NUP188, EVI5L, KPNB1,
MARS1, PLEC, BORCS8-MEF2B, HNRNPM, PTPN23, SRXN1, MICALL1, GAS2L1, PCNX3, MTA2, NOL6, UPF1, ZNF579, AP5B1, MED24, GTPBP1, RP11-443P15.2, PSMC3IP, GNB2, ZNF213, CIC, DGKZ, SAMD1, CEP131, RPS6KA4,
ATXN7L3, CDT1, QRICH1, DDX54, SOCS7, NCDN, TRAF3, DNMT1, TKT, MYBBP1A, CAPN15, PDCD11, PKD1, HROB, RCC2, BICRA, CHPF2, PHF19, HNRNPL, USP5, THRA, DNAAF5, TATDN2P2, XRCC3, RAI1,
TRAF7, KMT5C, PIK3R2, GTSE1, DHX8, SH2B2, UNC45A, ATAD3A, SND1, GSK3A, GTF3C1, RP13-39P12.2, TNPO2, GALNT10, PRR25, HASPIN, FAM50A, BICD2, CDCA4, CHD4, LONP1, CTB-50L17.10, POLR2A, ABHD16B, CENPB,
PPP1R37, KATNB1, RP11-45M22.4, DOT1L, DDX23, TBKBP1, MYO19, TGFB1, LMNB2, POLR3A, FGD1, ZNF8-ERVK3-1, PFAS, PRPF8, DYNC1H1, SBNO2, SLC36A1, LSM14B, ARF3, SH3BP5L, ANKRD33B, UBALD2, TCOF1, ACLY, PLEKHM1,
UCK2, CDC25A, PIEZO1, AP3D1, LRFN4, COLGALT1, ARHGAP39, MEX3D, MPP3, GPR107, YWHAG, KLF16, CCAR2, NLGN3, CSNK1E, GOLGA2P7, ANKRD11, TPD52L2, KLHL18, DAPK3, BAG3, FOXK1, NCKAP5L, SCRIB, CTC-281F24.5

Transcription factor: MAFG (MAF bZIP transcription factor G)
